molecular condensate scaffold activity
Dictyostelium discoideum, Gene Ontology annotations

Binding and bringing together two or more macromolecules in contact, permitting those molecules to organize as a molecular condensate.

Identifier: GO:0140693
Synonyms: phase separation nucleation activity; phase separation nucleator activity
Parent terms: is a protein-macromolecule adaptor activity
Aspect: molecular function
Evidence codes: IBA biological aspect of ancestor

Genes annotated directly (2):
- DDB_G0288241 (hypothetical protein): enables, IBA
- DDB_G0290425 (hypothetical protein): enables, IBA
